# BL4036 (CORO1A)

Organism: Homo sapiens
Source: Harmonizome dataset NURSA Protein Complexes
Set type: protein complex
Association: protein-protein complex associations by identification of protein in complex recovered using IP-MS
Measurement: protein complex by immuno-precipitation followed by mass spectrometry

Genes (72):
- ALDOA (aldolase, fructose-bisphosphate A)
- ANAPC1 (anaphase promoting complex subunit 1)
- ANAPC2 (anaphase promoting complex subunit 2)
- ANAPC7 (anaphase promoting complex subunit 7)
- CCT2 (chaperonin containing TCP1 subunit 2)
- CDC16 (cell division cycle 16)
- CDC27 (cell division cycle 27)
- DAZAP1 (DAZ associated protein 1)
- DDX5 (DEAD-box helicase 5)
- DSG1 (desmoglein 1)
- EEF1A1 (eukaryotic translation elongation factor 1 alpha 1)
- EEF1A2 (eukaryotic translation elongation factor 1 alpha 2)
- EIF3A (eukaryotic translation initiation factor 3 subunit A)
- EIF3B (eukaryotic translation initiation factor 3 subunit B)
- EIF3C (eukaryotic translation initiation factor 3 subunit C)
- EIF3D (eukaryotic translation initiation factor 3 subunit D)
- EIF3E (eukaryotic translation initiation factor 3 subunit E)
- EIF3F (eukaryotic translation initiation factor 3 subunit F)
- EIF3H (eukaryotic translation initiation factor 3 subunit H)
- EIF3I (eukaryotic translation initiation factor 3 subunit I)
- EIF3K (eukaryotic translation initiation factor 3 subunit K)
- EIF3L (eukaryotic translation initiation factor 3 subunit L)
- EIF3M (eukaryotic translation initiation factor 3 subunit M)
- EIF5A (eukaryotic translation initiation factor 5A)
- ENO1 (enolase 1)
- EPS15L1 (epidermal growth factor receptor pathway substrate 15 like 1)
- FAT1 (FAT atypical cadherin 1)
- FHL3 (four and a half LIM domains 3)
- GAPDH (glyceraldehyde-3-phosphate dehydrogenase)
- HELZ2 (helicase with zinc finger 2)
- HNRNPK (heterogeneous nuclear ribonucleoprotein K)
- HSP90AA1 (heat shock protein 90 alpha family class A member 1)
- HSP90AB1 (heat shock protein 90 alpha family class B member 1)
- HSP90B1 (heat shock protein 90 beta family member 1)
- HSPA1A (heat shock protein family A (Hsp70) member 1A)
- HSPA1B (heat shock protein family A (Hsp70) member 1B)
- HSPA1L (heat shock protein family A (Hsp70) member 1 like)
- HSPA2 (heat shock protein family A (Hsp70) member 2)
- HSPA5 (heat shock protein family A (Hsp70) member 5)
- HSPA6 (heat shock protein family A (Hsp70) member 6)
- HSPA8 (heat shock protein family A (Hsp70) member 8)
- HSPB1 (heat shock protein family B (small) member 1)
- MAP3K7 (mitogen-activated protein kinase kinase kinase 7)
- MDC1 (mediator of DNA damage checkpoint 1)
- MIF (macrophage migration inhibitory factor)
- MLX (MAX dimerization protein MLX)
- NUCLEOLIN (nucleolin multifunctional protein)
- PCBP2 (poly(rC) binding protein 2)
- PFN1 (profilin 1)
- PGK1 (phosphoglycerate kinase 1)
- PKM (pyruvate kinase M1/2)
- PPP1CB (protein phosphatase 1 catalytic subunit beta)
- PPP1R10 (protein phosphatase 1 regulatory subunit 10)
- PTBP1 (polypyrimidine tract binding protein 1)
- RCC2 (regulator of chromosome condensation 2)
- SART3 (spliceosome associated factor 3, U4/U6 recycling protein)
- SHMT1 (serine hydroxymethyltransferase 1)
- TAB1 (TGF-beta activated kinase 1 (MAP3K7) binding protein 1)
- TJP2 (tight junction protein 2)
- TKT (transketolase)
- TOP2A (DNA topoisomerase II alpha)
- TOX4 (TOX high mobility group box family member 4)
- TUBA1C (tubulin alpha 1c)
- TUBA3E (tubulin alpha 3e)
- TUBA4A (tubulin alpha 4a)
- TUBB (tubulin beta class I)
- TUBB2A (tubulin beta 2A class IIa)
- TUBB4B (tubulin beta 4B class IVb)
- TUBB6 (tubulin beta 6 class V)
- UBA1 (ubiquitin like modifier activating enzyme 1)
- VIM (vimentin)
- WDR82 (WD repeat domain 82)
